Organism: Homo sapiens
Source: Harmonizome dataset ChEA Transcription Factor Binding Site Profiles
Set type: transcription factor binding site profile
Association: gene-transcription factor binding site profile associations from low-throughput or high-throughput transcription factor functional studies
Measurement: association by data aggregation

Genes (804):
NPRL2, PPIL3, MRPL50, TOP3A, PA2G4, TARBP2, PRORP, TRUB2, UQCRC2, FKBP3, USP15, MZF1, SMCR8, DHX38, ZNF225, SPC25, ING3, ATG101, COX6C, ZNF420, IFT20, PAGR1, THAP2, ALKBH3, SNORA7B,
BANF1, LSM8, CLASP1, POLR2K, USP5, DARS2, WASHC3, EIF3D, SNORD45C, GGA1, ITPR1, RBL1, RNF34, ZNF599, MRPS16, MARF1, ZNF571, NSA2, RPIA, PEX13, AFG1L, PPRC1, FBXO38, HCFC1R1, MDH1,
VAMP7, MAP3K11, MRPL11, CFAP298, WDR12, GBA1, INTS9, PNPLA6, PUS3, RABL3, MRPL22, NAA15, BORCS7, SNORD12C, ZNF567, NUDT5, SLC17A7, DAAM1, ZNF343, RAD51AP1, COPS5, RWDD1, TXN2, ZRANB3, MMACHC,
HNRNPUL1, MRPL46, FEM1A, CALCOCO1, RPS29, DDX28, FGD6, HIGD2A, NFATC3, ZNF226, ALKBH1, ZNF2, UBXN8, POC1B, TTC14, PAN2, USP48, YME1L1, ZNF691, ZNF143, TSFM, PSMA5, RBBP5, PRPF31, RPL7,
GTF2B, RNF167, SCAND2P, TRMT10A, DHX8, PSMA6, RTTN, INTS2, NBR2, AP2M1, ANKRD42, MRPL1, ZNF180, CKS1B, PSMD10, NTAN1, SNRPB2, PSMC5, GALK2, PSMG2, ZNF345, TBC1D15, OCIAD1, KRR1, RPL7L1,
NDUFB5, SLC39A9, ZNF317, ACTR6, WNK1, UBE2V1, CCDC90B, PAFAH2, SMARCAD1, ETFDH, COPS2, CCDC174, GLG1, CCP110, TENT2, TTC1, ERP44, TMEM59, SELENOF, RBM25, FKBPL, ZNF26, CEP162, SNRNP70, ZNF331,
ZKSCAN8, ZNF84, STXBP5, OARD1, SCNM1, PSMC3, NMT1, PRKD2, GABPB2, GET3, CCNT1, RPS14, HSPA13, HSPH1, DNAJA3, PES1, LSM5, MTR, ITFG2, N4BP2L2, CCDC28A, MON2, KAT7, DDX19A, LTA4H,
RPS27, MYL6B, NUP214, RBL2, HNRNPA1, LCP1, FCF1, HCK, GMPR2, ADO, TOB2, ZNF134, EIF3F, APEX1, CHM, DCTN5, MPDU1, WDR81, TIMM9, HEATR1, SNRPG, USF1, THTPA, ATF6, MCM3,
ARID4A, AAK1, JTB, FTSJ3, TSLIG1, SNW1, ZUP1, MTPAP, COX16, ILF3, NCLN, CWC15, SERBP1, MASP2, SP1, MFNG, SUPV3L1, TTI1, TWNK, EIF2B1, AKIRIN2, TMTC3, CCNT2, HNRNPL, TXNL4B,
UQCRH, GABARAP, MON1B, MED15, MRPL53, ATG4A, ZNF256, BOLA1, CLPB, TP53, CNPY2, RPL34, GNL1, C6orf62, COG5, KIF15, TAF11, AAAS, CA11, TTC9C, EXO1, URB1-DT, NVL, RPL26L1, UBR2,
NUP107, PGM2L1, TMED10, LRFN3, RPTOR, NDUFB3, MRPL32, UFD1, ZNF570, IGBP1, PCNP, LLPH, SEC24C, PPIL2, WBP11, TRIM23, DESI2, RBM8A, SESN1, MED6, RPL6, EIF2A, LAS1L, BCCIP, SUPT7L,
ZNF157, GRWD1, PRCC, DAD1, ZDHHC5, ITFG1, TMX2, ZNF133, RANBP10, SDCCAG8, ABT1, RPS27A, MED24, RAB29, M6PR, ZNF224, ARV1, CNOT2, ZNF613, TNFAIP1, CXXC1, ESPL1, ERAL1, BOD1, MCRS1,
ZNF480, POLR1H, SKIC3, ZNF227, SCN2A, PHB1, PSMB6, LINS1, ZNF530, NDUFS2, ZBTB40, CCT8, NFKBIB, TPRKB, TSACC, CCDC59, FIRRM, RAD52, ANAPC5, FANCM, VMP1, DDX21, FNTB, USP8, CCT6B,
ARF6, CYB5B, STK40, GNL3L, GGNBP2, ORMDL3, RPS26, RPS18, ZNF302, ZNF460, STX4, UBAP2, ARL1, POLK, PPP2R3C, KBTBD8, MRPL52, BTRC, ERLIN1, CYB5D1, RBM3, MRPS31, MRPS22, PPT2, MSL3,
ZNF565, ZNF337, ZNF551, EMSY, MRPL54, GEMIN6, SNRPA1, RPS12, ZNF394, PPP2R5C, TMEM115, ACP2, WDR75, EAF1, RUVBL2, H3-3B, CDK8, KDM4D, PHF12, MRPL33, NEDD8, TSG101, SNRPC, SNORD84, SETDB2,
U2AF1L4, ATG4C, CEP97, ZCWPW1, RPS25, BCAS2, PRKCSH, CENPQ, CIAO2A, ZNF566, CNOT4, CSTF2T, RBM39, RPL23, ST7L, METTL13, RPL41, OPA1, NUCB1, ARID1A, NOSIP, SREK1IP1, NDC80, CUEDC2, SF3A3,
SNRPD3, ZNF304, MKRN3, LMAN2, EIF2S3, CAND1, SIRT4, PSMB2, SERINC1, POLR2H, UQCR10, RPS4Y1, BNIP2, PHF5A, C12orf57, VPS45, ZRANB2, ZNF583, NME7, RAB30, TSSC4, COX7C, GATB, RANGAP1, SUPT4H1,
SFSWAP, SUGT1, METTL3, THOC5, UTP11, ZNF260, BANP, CCT3, ALG14, MTFP1, SON, DHPS, SECISBP2, ZC4H2, IDH3B, ZNF408, DCAF7, ZCCHC8, EMG1, SLC25A53, SNORD4A, CSTF1, GHITM, TRRAP, POLR1G,
GSPT1, ING4, CTF1, DLG4, C1D, PSENEN, RAB5B, NUF2, RPL11, BUB1B, KBTBD7, ZBTB6, VIRMA, SNRPA, PSMC4, TRUB1, UBL7, PEX26, PEF1, ZC3H10, TIMM21, QTRT2, NDC1, DCP2, ATG12,
SPCS2, CBX5, SNORD35B, SDR39U1, ENOX2, MRPL42, HMG20A, INVS, PPME1, SPRTN, DNAJB12, RNF121, HEXIM2, RPL27, MTRF1, TOMM40, BCLAF1, ZNF569, BUB3, ZNF24, CCDC25, GNG3, FDXR, RBM26, RPL9,
MBD1, ZNRD2, RPS9, ARL6, EXOC4, PSMD7, POLR3F, KLHL28, SNORD42B, ZNF181, C1orf174, TMEM102, EXOSC1, ARL15, PPP1R10, SRRT, SNORA21, PCM1, PRPSAP1, CWF19L1, NR1H2, UBE3B, CTU1, ATG3, ZNF384,
ZFYVE19, SYVN1, PABPN1, VTA1, ACP1, URM1, ZNF576, SMARCA5, BET1, SAP30, TRIP10, CNOT1, ZNF573, MRFAP1L1, COASY, TNPO2, CDK5RAP2, PPP1R12C, LDHA, ADAT1, CWC25, RECQL, RPS5, RPP30, CPEB4,
PLA2G6, CDC26, PIK3C3, COX17, TYW2, ZDHHC6, KBTBD6, PRR3, ZNF830, HDAC8, RACGAP1, CEP350, ARF4, LTN1, SMUG1, RAD50, PGBD4, APEX2, INCENP, MAP2K6, CRADD, FEN1, DDX49, ATP5MG, LRTOMT,
PPP4R3B, SCARNA4, DYNC1I2, SEM1, ERCC5, RPS7, BRD8, IPO4, BCAS3, VIPAS39, TOGARAM1, CSDE1, METTL18, PSMA3, ZNF548, MGME1, CCDC191, SNX17, PSMC3IP, CDCA5, GABPA, CLP1, THOC1, TMEM11, ZNF175,
SUPT16H, EIF3K, ACBD5, USP16, ECH1, CACYBP, GOSR2, RIOK2, DPAGT1, MRPS25, KYAT1, TMEM101, DAXX, NRDC, THAP1, FBXO8, TOPORS, PFDN5, PRPF4, PRRC2C, MYORG, DDX47, COX10, HEXIM1, FAM32A,
RTEL1, LAMTOR2, FANCG, SUCO, UBR1, SHC1, SMG7, CTDSPL2, PHF23, ZNF688, RBM19, NRDE2, XRN1, UFC1, ARHGAP9, ENY2, SF1, RPL32, SLX4IP, FERRY3, HELQ, IRF2BP1, FTL, BLZF1, SUGP1,
SNRPB, CEP44, SHMT2, VMA12, NUP153, HACD2, ZNF79, PSMB5, TFPT, ZSCAN22, TTBK2, DCAKD, ZNF668, ZNF529, CHMP2A, CRTC2, MAX, SNORA72, ZNF12, ZNF219, CDK5, TCEANC2, SNORD32A, KLHL20, CYBC1,
AHSA1, LETMD1, WBP2, ZNF271P, EHMT2, TANK, NBR1, ERGIC2, MED27, SPTY2D1, ZNF17, NELFE, UBE4A, SNORD91A, NUP205, NOLC1, STAMBP, DNM2, CHAC2, MAD2L1, TMBIM4, MTFR2, COQ4, WDR46, PFDN6,
NFXL1, TRIP11, MAP3K7, RPRD1B, LIN37, S100PBP, ASXL2, RPL35A, PYM1, TRPC4AP, PPIL1, SNORA7A, SNORD12, ATP6V1D, NDUFS5, GSK3A, TFIP11, SEL1L, THRAP3, SART3, RASIP1, INO80B, GRPEL2, NUP155, CBR4,
PEX12, TMEM69, ATP5PO, EIF3L, COQ7, ZNF547, ZMAT2, TUT1, GTF2H4, DUS3L, HBP1, PIBF1, RECQL5, LIAS, ZMPSTE24, SNORD15A, AZI2, UBXN4, ELP3, MRPS21, METAP2, KNL1, ZFYVE1, CAPN10, TMEM33,
RDH11, SRSF1, ST13, STK11IP, MORF4L1, PTRH2, KDM5A, DDX23, ZNF550, SLC35B1, RIC8B, VAPA, SNORD72, ZNF207, TIMM10B, IZUMO1, AKT1S1, SAP30BP, NUP58, TIMMDC1, SLIRP, MRPL24, EIF2S1, NPAT, DPM2,
ZW10, CEP290, XRCC4, EMC1, GGPS1, UPF2, TTC33, MICOS13, MXI1, RAD18, ANAPC7, XAB2, IK, MRPS33, ZNF549, SF3B3, SNORD73B, OSGEPL1, AP2S1, EMILIN1, SLC35B4, FCSK, PSMA2, RRAGB, ELF2,
MFAP1, TMEM258, TOX4, TNPO3

Gene set: EST1-17652178-JURKAT-HUMAN
Study: PMID:17652178
